Organism: Homo sapiens
Source: TFLink, small- and large-scale evidence (part 2 of 5)

Targets, continued:
PCOLCE, VWA5B1, CCN3, TAGLN2, PVR, OMG, HLA-DPA1, CNRIP1, GPLD1, SRP72, MCAM, ODAD3, AVPI1, COPS4, JKAMP, CHMP2B, CFAP99, PCK1, GGPS1, CD226, BCL2L1, ZBTB6, RPS19, PGS1, DCSTAMP,
USP6NL, NDRG1, TOMM40, HSPE1-MOB4, BCL2, HIF1AN, ZEB2, NOS3, MT-ND2, DEPDC4, SLC25A18, ITGAM, SYNJ2BP-COX16, TBC1D2, TTI1, EEF2, YIPF1, ZMYND12, SP110, TLR6, IGLV1-47, FARSA, UBL4A, TNFRSF13B, FUT7,
CCDC34, CCDC3, INVS, CRPPA, HOMEZ, ABI2, SSBP2, TXNRD1, MAGED1, DNAH8, ZNF79, PRPSAP2, CAVIN1, BTN2A2, DNAH12, BCL10, KLHL38, RIN1, COX11, NBDY, CCDC15, CA13, TAF11, PDE8B, ERV3-1,
PNPLA8, KAT7, SYT14, CEBPB, EFNB3, NUCKS1, UGT3A1, ANKRD54, CAST, RAB22A, RGMA, NIPAL1, RHPN2, CDAN1, PAPOLA, PGBD4, IFI44L, PPP1R13L, MED29, RWDD1, PROC, MTNAP1, AQP8, TSLIG1, PENK,
EFHB, MAEL, SERPINB1, ZFYVE21, EIF4EBP1, SH3GL3, LIM2, DNAJC16, ARHGAP23, TRIOBP, PECAM1, RIPOR3, IGSF9, ZFHX3, ZNF547, SELENOK, CDC50A, RAB8B, ATP6V1G2-DDX39B, FXN, SPART, RAD23A, SRSF11, XRCC5, TMED7,
NELFB, DKK1, FBXO36, P4HA1, DYNLT2, RNF167, FAT4, PSMC3, ITGB1, SLC19A2, DCAF8, H1-2, ZMAT3, MAST2, GOLGA7, UNC13B, SWI5, ADAMTS7, HELZ, F11, WFIKKN1, TMEM117, NTRK1, MBLAC1, MIGA2,
CEBPZ, CNTN5, WLS, PRDM15, CD3G, FNDC3A, LARP4B, WNT3, LPGAT1, NUB1, SPAG8, MEX3D, AFDN, RBM27, SKP2, MRPL45, CAMK2B, SERTAD3, ZNF829, CSPP1, EDDM13, APH1B, BTBD8, ENDOU, ZFP36,
KCNIP2, NRG4, CEP70, RTN4IP1, BCL7C, PDLIM3, CENPF, NAGA, TAP1, TRIM4, CCNL1, PTGIS, CWF19L1, UBXN10, KIF27, H1-5, SFR1, ARHGEF37, HAVCR2, TPD52, ATP13A4, ZNF706, ADA, ZNF550, CHURC1-FNTB,
RTCB, NSMCE2, MT2A, TSHZ1, GTF2F1, BICD1, ATPAF2, ARID4B, RCL1, DST, GPATCH4, GTF3C1, RAB3IL1, ZNF561, HTR1E, TMEM154, KPNA2, YIPF6, PANK3, KLF4, ATAD3A, LAMA3, KRR1, HSPA4L, PKNOX1,
ACSL6, CECR2, ZNF280B, MTX3, ECSIT, DAAM2, EFEMP2, TRAJ32, CFAP70, PDSS1, DLK2, C5orf34, CADM1, EML6, MANEAL, XPR1, MKNK2, TMEM215, DEFB133, ACVR1C, SZT2, TPI1, QTRT1, MCAT, CEP95,
TYW1B, PCDHB2, LRRN1, APOBEC4, CNGA1, LPXN, AKR1B10, TSPAN6, GPR176, ZIM2, KLHL36, STAM2, ASB16, PTRH1, LDAH, PDXK, NPRL3, ATP6V1B1, CWC15, TESK1, CFL2, KIF5A, TIMM8A, XYLT2, TSPAN33,
NR2C1, WNT11, ZSCAN26, KCNH4, LOX, ST14, TFPI, OFD1, ZNF585A, MLC1, NIPBL, PSMC1, CENPBD1P, HDDC2, AVIL, SIRPG, NUP153, TNFRSF10A, PACRG, OPHN1, SHISA2, RNPS1, HMMR, CPSF4, NDUFAF2,
FBXO48, DAB2IP, ZNG1B, ARL5A, ARMC8, MCRIP2, CLIP2, SNX1, SUGP2, CERK, CSTF1, DYNC1H1, ZC3H10, ANKRD2, ZSCAN21, YES1, AMZ2, LARGE1, AOAH, GMPS, GGCT, ZW10, SLC52A2, HTR2C, TCF12,
JRK, GSR, RAX2, GALR3, ZNF672, ERCC2, RO60, PPM1L, KIR3DX1, DDX56, PBDC1, GPSM1, RBM19, PRICKLE3, ACAD11, TXNL1, ZNF714, CXCL16, CPEB4, DOK4, THBD, DPEP3, NECAB3, FOLR1, RPL17-C18orf32,
PPP2R2A, RIOX2, CHTF8, NFKBIZ, APOBEC3D, DRC11L, KDM2B, EI24, SH3BP5, YTHDC1, CAVIN3, KLHL25, CENPH, MAN2C1, SLA, OST4, CELF5, DRAP1, MSI1, RPL10, IQCN, CMAS, APLF, CMTM3, IGLV5-37,
CDH18, PFKM, MED13, HEXA, HMCN2, FKRP, SLC4A10, TMEM14C, PLEKHA7, RNF5, DBR1, ZNF766, POR, SRSF9, SECISBP2, FBF1, CCNG2, KRT82, SPMIP4, ATPAF1, RBM12B, GRIP1, NCKAP1, MOCOS, PICALM,
ATP13A3, MED4, ZFP64, ANKK1, SERTM1, ATXN7L3, PDE1B, MCF2L, FER, RBM14, DTD2, CDKN2C, SLC39A14, CASP2, STEAP1B, CDR2L, COPG2, PIP4K2A, NR1I3, ANKRD17, LRCH4, TUT7, GGCX, IARS1, NF1,
TMEM185A, AP2M1, POLR3B, UGT1A6, ATP6V1G1, CNTNAP5, GCDH, MED1, LMTK1, SOX18, ZNF626, TAF1, FGF2, SPATA12, DCAF12, C17orf58, SYNJ2BP, KGD4, TSPAN11, ZC3HAV1L, SEPSECS, JCAD, METTL16, CENPV, MPZL3,
C11orf52, KCNQ4, GTF3C4, PON2, SCARA3, SPAG9, NUDT13, XPA, MMP14, EXTL3, INAVA, B4GAT1, DENND4B, TSEN2, FNIP1, ZNF799, RPS19BP1, SNRNP40, PRCP, NUGGC, KLHL12, SNX19, PRRT2, IL2, ITGB2,
SPATA6, RAP1A, HERC5, RANBP2, HOXA4, PASK, USP42, KIAA2013, CAND1, NFX1, SLC25A16, SYT11, ERCC6L2, NAPB, CCDC171, EPB41, KAT5, PKD1L3, NGRN, SSPOP, PARL, FAU, HSP90AB1, METTL13, FKBP1A,
SPI1, NCAM2, PRPF40A, ITGA9, OTX1, GFY, DMAC2, IFIH1, NUAK2, TANC1, CTXN2, NUDCD3, GPC5, CALML4, SLA2, CEP104, RBM24, CXCL12, GNAI3, C5orf22, IGLV3-12, USP13, TRIM58, MAFG, HACD4,
KDM7A, TCP11L2, ZFHX2, STKLD1, KRT12, CCDC8, FKBP7, LNP1, GAK, KIAA1328, WDR46, UMOD, CNNM2, ZBTB46, AP3S2, P3R3URF, NOX5, ATP1B3, OSGEP, ZNF227, MPO, TMEM44, CAPN14, RINL, KLHL23,
ALG14, COTL1, CYP4B1, TMEM64, PIP5K1C, GJB6, MEST, TM4SF4, ID4, TTLL13, CATSPERQ, MMACHC, CREB3L2, NCOA3, URI1, TYROBP, DCAF4L2, PURA, APOC3, DPH3, SLAIN2, BCKDHB, VWA7, HECW1, SPEN,
SPAG7, DCTN6, BLTP2, SEPTIN9, MTLN, PBX2, POU2AF3, LTBR, AMIGO3, TPST2, PDE3B, SCML4, MRPS18A, HTR5A, CYBB, PSMG1, HYLS1, ZNF136, CC2D2A, ATG5, FST, PPDPF, TARDBP, DRG1, CSRP2,
ADO, ZDHHC8, OXSM, CCZ1, APOA5, DOK7, BDH1, SATB1, TMEM9B, BTNL9, PRKCSH, CD300C, PMPCA, ELK3, SUSD2, USP33, SH3TC1, ATF6B, SLC27A6, RNF130, UCK1, PVALEF, ALKBH2, TCF25, ZNF334,
TPM4, GMPPB, ELMO1, PSMD12, ANKDD1A, UBA1, RASGRF1, SLC7A11, MAP2K5, IFI16, SLC25A27, CBFA2T3, CDX2, UBQLN4, MAN1C1, ST8SIA6, SIRT7, FBXO45, TBC1D30, ERG28, ELOB, KRTAP10-6, TRIM3, TRBJ2-4, HACD1,
CES2, CHRNA7, A1CF, SYTL3, PDK1, ZNF487, RPL17, ARL6, MARCHF2, FANK1, ST6GALNAC1, THADA, THPO, ANKDD1B, TRRAP, RAD51B, CCDC24, PPP1R10, HMGB3, CIZ1, ACSBG2, MAGEH1, OR4D6, SEC63, AIDA,
ORM2, CBX1, CC2D2B, VRK3, HSD3B7, AKAP8L, DOCK11, DCBLD2, PRAM1, ATP2C1, SRPK2, IL2RB, CFAP276, CCDC22, PDE5A, STPG1, MADCAM1, POLR3D, TMEM275, OSMR, C1orf56, SLC39A11, UTY, NADK, CD58,
RAB30, DDX28, TLCD4, MAP7, GABRG1, PAQR9, RCAN1, MRPL22, OR2V1, POC1A, PHKG1, NBR1, SH3RF2, MGA, GLRB, N4BP2L2, PTMA, EMC1, NUFIP1, AK3, ERICH6, PBLD, STAM, ZNF574, GPR39,
ICAM4, NDUFAF1, SHOC2, ZNF592, ABHD18, EFNB1, CHMP1A, IGLV3-32, ID1, ZNF436, PROKR1, LRRC75A, ANKS1A, CYSTM1, MYH10, DIABLO, CTNNA3, DLC1, PCYT1B, COXFA4L2, PPEF1, NCOA6, FIP1L1, TARS2, PLK2,
HNRNPAB, MMP7, F2, RHCE, ZNF276, PNCK, KIF2C, WDR24, IRF6, PARP10, CLDN20, PLXNB2, SMIM14, GNB1, TLCD3B, PPP1R27, BSPRY, SPRY1, CHD8, MED18, OTX2, FNDC1, ZNHIT6, CLVS1, SEPTIN10,
LAMB2, KIF3A, DNAJC4, MAPK13, ZNF582, ACSF3, CCRL2, CFAP45, TMTC2, DEPDC1B, SOD3, DUSP18, WDR82, IRS4, COL6A1, PHF8, MAP2K2, MMS19, DNHD1, GRIN2A, TMEM203, UNC119B, NUP93, ECI2, IQCC,
RICTOR, COQ8A, CDKN2D, ZNF256, PRKACB, ZC3H3, TRPC1, MS4A4A, NABP1, TGM4, RFC1, TEX10, CHPF2, CCDC7, C8A, PRR14, CCDC27, ACTR1B, IGBP1, ILDR2, CARD19, SLC25A53, ELK4, ZNF17, SELENOS,
FER1L5, CAPN12, DUSP2, HYOU1, NELFCD, GNA15, LRRC7, CDK19, EXOSC8, ANGPTL8, RPS16, B3GNT8, AKIP1, CSGALNACT1, SPATA8, R3HDM2, GCNT2, SNAP47, RILP, SNAP91, ST3GAL3, P2RX2, MT-ND4, IMPA2, CAMLG,
WFS1, LPAR5, BRMS1L, RGCC, ZCCHC2, TRAV8-2, NDUFS3, LSM7, ZMAT1, PNMA1, CD151, ZSWIM7, CYP2U1, BLOC1S2, GMPPA, XKR9, ZBED8L, TMEM243, IGF2BP3, SDR39U1, EMILIN1, PIP5KL1, TBC1D16, DZANK1, TM4SF19,
CCSER1, HAGH, EIF4EBP3, ADNP, ULK1, PSG1, UBE2L6, SCUBE3, LAGE3, HERPUD2, CACNA2D4, CCDC150, PLLP, CHKB, MATN2, SNRPE, FMO5, RIGI, GPR137B, ZNF134, MCIDAS, PDZD7, RNF169, GLYATL2, RBM6,
DNAJC30, ZNF483, NCKAP1L, UBXN6, FOXA1, GK, CKS1B, KPNA5, CHCHD7, FBLN7, NANOS3, TTK, FAM162A, METTL9, TMEM51, PCDHB14, ZNF788P, PTGS2, CYP20A1, SLC25A5, QKI, IFFO1, ABHD14A-ACY1, SCAF4, FHIP1B,
ARF1, ELF5, IPO8, STK38, EAF1, LRRC59, EML4, BAZ2A, ENC1, UCP2, RFNG, ZNF669, NXPE2, KARS1, NR4A2, INO80B, CFD, ZNF462, MAP4, DENND1B, ZSCAN25, LHFPL2, DLG1, HNF4G, LOC402624,
INTS4, ANKRD10, M6PR, TSPAN32, NUP85, FMR1, ATG3, TWF1, FKBP15, IZUMO1R, CHIC2, PKIG, CLVS2, SNAPIN, SART3, LBX1, UBOX5, PRMT2, AS3MT, SLU7, NAP1L4, TRIM26, PCNX4, PAGE5, GORASP2,
DDX23, RCAN2, STAT1, ECH1, ZCWPW2, RBMXL1, GRPEL1, CEP76, S1PR4, TMEM116, RHOBTB3, FITM2, MTREX, SEC24C, HYCC2, SPOP, TYSND1, GRID2IP, IFIT3, NPY5R, RRP12, TBX10, USF1, TSLIG3A, DSG3,
PYURF, GABARAPL2, MSN, SFXN4, GREB1L, TSPAN17, MISFA, ICE1, TMEM53, ZSCAN30, RTCA, LIN7B, VPS36, TTC16, CCDC93, CXCL6, EXD3, MARVELD1, RPAP3, ALYREF, MCM6, COMTD1, XRCC1, ARFGAP2, MPZ,
SYNGR1, LCAT, ARHGAP17, ANKFY1, MSLNL, ILKAP, DYNLL2, RAX, SELENOF, ISLR2, VSTM2A, ADORA2B, CDKL1, SERPINA3, CFH, ELAVL4, ESYT1, NFE2, MANBAL, NUMB, SNRPG, UNC119, ANKRD46, PAN3, RFC3,
ZC3H6, KCNJ3, COG6, TPP1, TM4SF5, FNDC4, KCNJ10, HDC, SLC25A42, TRAF7, DERL2, SFMBT1, ALDH8A1, TBC1D1, C6orf47, ACSM4, ARMC3, BEGAIN, CCL5, GARS1, SHTN1, AGFG1, CKM, DNASE1L2, FSCN3,
MRGBP, CISD2, CEBPD, ZNF670-ZNF695, MDM2, THOC2, RGS2, PFN1, TLK2, TMEM231, TMEM177, BRWD3, COMMD8, FKSG54, DPP8, SNRPD1, SKIL, TNS1, PLEKHA8, SLC35A1, TMEM132A, CEP68, GCN1, RCHY1, AQP6,
C1orf232, ITPRIP, OSCP1, CEBPG, SS18L2, RPL34, BTBD10, EGR4, NKX1-2, RABEP1, RHBDD3, ABITRAM, EHD2, CD164L2, PAXX, NUDT18, RD3, NACA, ZNF713, UBE2I, INHBE, PPP2R3A, MCOLN1, SSR3, KLF7,
MAPDA, UPB1, LFNG, BAP1, COX8A, RUMY1, FGD6, BCL2L14, FPGT, NSUN5, MORF4L2, MRPS16, MRAS, CIRBP, GCLM, PDCD7, BORCS8, DMRT3, TCP11, KANK1, NEBL, SFXN3, SYT7, TPM3, TTLL1,
MAPT, ATP2B2, CDC7, OSTF1, RBM43, ZNF791, ISG15, MELK, RNPC3, VTN, MYO1G, CCM2L, SOAT2, EXTL2, TM4SF20, THNSL1, DDX18, KRTAP13-1, SCHIP1, NKIRAS2, HRC, H1-1, PWP1, FANCM, PIGW,
ECT2L, CLDND1, SREK1, CRCP, SPATA21, MALT1, KRTAP21-2, IFT22, UGT8, ARPP21, RDH13, SPSB3, LSM11, THAP7, CCR9, SNX10, SPAG4, C1orf87, APIP, SOHLH2, ID2, HSD17B11, EML2, CUTC, TTC14,
VCF1, OAS3, FBLIM1, CFAP54, CENPL, MINDY1, AP4M1, DIAPH3, SLC40A1, ALKBH8, HPS5, MYD88, ORMDL3, FAM124A, CHST12, CSRNP2, ZNF506, STK17B, EPB41L3, ACAA1, NINJ1, PSMD6, SHBG, SMIM10L2B, ZNF284,
ARID1B, GLDN, ARSJ, NPW, CDK7, POLR3E, ABHD6, PRNP, PTPN14, NEK9, IRF2, NODAL, PXYLP1, LTO1, FLI1, ZDHHC16, SEC61G, RB1CC1, LPCAT2, WNT1, RBMS1, PRDM10, NLRX1, SLC25A26, CCT6B,
GINS4, TMEM17, IRS2, PKD1, GTF3C3, KRTCAP3, LYZ, OXCT1, TIMM29, CCNB1IP1, NFKBIB, SMS, PDZD2, SPECC1L, CCDC148, CTAGE1, UGGT2, RANBP9, TBCK, PPP3CA, SH3GL1, NUP107, CHCHD6, SLC7A4, KCNMB3,
FAM222A, CCT3, KLHL13, REG4, DNAJB11, ATP8B1, VNN1, PDLIM1, ADARB2, VNN2, GEMIN4, ERI1, UGP2, LIPG, SLF1, ADGRB1, ERFE, CYP4F12, PAK4, EOGT, POLL, WDR53, TBC1D22A, DYNLT1, MIR9-1HG,
LRIG2, ARX, HDGFL3, ABRACL, ZNF670, PXMP4, PCBD2, IRF1, ZER1, COPS5, ZUP1, ATP2B4, MAP7D3, TCF24, BCAS1, EIF4E1B, CIMAP1C, UBXN7, ZNF217, CAPN9, MEX3A, RRP1, LPCAT1, TMEM271, PXMP2,
GPR183, STYX, CLEC4G, AFAP1L2, NOL8, TSNAX, KPNA1, ACKR5, WBP11, BCAS3, MXD3, TAS1R1, MAP10, CTSO, HTT, ATG16L1, S100A2, CRNKL1, PGAM1, RNASE8, NAXE, CA3, H2BC21, ANKEF1, TOR4A,
PPIG, GLA, STOML1, MAFK, TNRC18, LRRC74B, TNFRSF9, TBC1D15, NUP50, TLN2, ZNF292, CRIPTO, CBY1, TRABD, TACR3, ITGB4, CA12, REL, RABEPK, SNX8, TJP3, GLO1, MRPS31, KAT6B, DOK6,
RTN1, LRRFIP2, EAF2, KCNN3, EDC4, CCDC146, BEST3, RTBDN, SLC35G6, PITX3, LDHD, MTRF1, GRIK4, SLCO4C1, ST3GAL5, PSAP, CHMP4A, ZNF248, FNTA, MXRA8, CHCHD5, EPB41L5, HLTF, ABCB7, ZNF253,
ANKRD45, MBOAT1, ROR2, NMT1, DMWD, SIAH1, DHCR7, BRD2, PKN1, AP3M1, PLB1, SNX15, HIVEP3, TRIM47, PPCDC, PDZK1, MORF4L1, MOCS2, TRBV23-1, H1-6, ELMO2, PET100, NOCT, LTB4R2, SLC16A4,
EFNA3, ADRB1, HEATR4, NCSTN, TTC39C, HDAC1, NACA2, ZNF875, LRRC34, PCDH11Y, ZNF688, STX11, TLR4, CBX5, MAOB, TONSL, FCSK, TNFRSF1A, BACE1, PRKCE, RAP2C, HSF1, FAM110D, DEXI, FAM217B,
MTCH1, ARHGEF12, GRN, ATP10D, CLRN1, VPS13A, ZNF652, FAM111A, MIEF1, TCF7, RIMOC1, IPO7, EMD, YTHDF2, PKNOX2, AKT1, LTBP3, AOX1, CLN3, SEC22C, PNPLA7, BSDC1, FAM184A, CRAMP1, ABI3BP,
RASL11A, FBXO32, MGAT2, NDE1, GATA3, IPPK, IWS1, TXN2, TBXAS1, ZNF106, ELN, ZNF223, CD68, SHF, DNAJC18, FCF1, TJAP1, THAP4, PNMA6E, JADE2, PALD1, KLF11, LHX9, SLFNL1, HMGCS1,
DPP10, NAIF1, PA2G4, MYG1, TRPV2, BCL6, ESCO1, SPIRE2, G0S2, ADGRE3, PAQR4, C5, MFSD8, ZNF316, GRB14, NKAPD1, VWA3B, PEX13, ADAM15, MARK3, SERGEF, STAT6, IKBIP, CFAP298, NF2,
KLF15, OGFR, BTG4, CUEDC1, NUDT11, GSTM4, IFI30, C19orf67, NELFE, MEGF9, RSPH4A, KCNA1, AKAP17A, ULK3, RUVBL2, WNT2B, STXBP3, PFN3, PRR16, MAK16, DENND4C, RFTN1, WWC1, KIF4A, NRTN,
PPARGC1A, ARIH2OS, MZB1, ZNF10, TTLL5, FAM131A, MAPK8IP3, KRTAP9-3, KIFBP, CA2, SLC4A11, SMIM8, ISOC1, IQANK1, SPC24, LILRA2, NUPR1, TGFBR1, ZIC3, RAPGEF5, PIN1, MITD1, ZNF174, ZFYVE19, CENPK,
PCBP3, RPS4X, HGD, CACNB4, BOLA1, RAP1GAP, DLGAP2, GABPB1, PAGR1, CNPY2, NEK7, ADAMTSL4, CUL3, GNG5, APOA4, ACSL5, ASXL2, TIGD7, FBXL16, NEFM, GPR153, C5orf46, MT-ND4L, TSPYL2, DNMT1,
OTOA, PBX1, BAHCC1, GALK1, RIC8A, MFAP3L, KIF21A, ZNF333, LMO7DN, NME7, VWA8, SPACA6, TNFAIP6, LTAP1, MLX, SPOCK1, COL20A1, KRTAP5-5, SLC44A2, FAF2, PEX7, MRPL20, C17orf75, PTPN13, LRRTM1,
UPRT, STK11, SEC23IP, MLPH, MARCKSL1, KDM5C, BTN3A3, SFN, ERAP2, LAMC2, PHF6, CLIC2, VPS25, EEF1G, ZNF865, PORCN, CER1, RAB1B, RGS6, TIMM22, RBFOX2, RPS17, FGB, ACP1, XPO1,
IBTK, FJX1, TXNDC12, GPR146, ZNF546, ABLIM1, SLC35B3, KDM6B, APOC2, WDR64, RC3H1, SCUBE2, STAB2, ZNF654, FABP3, ZNF665, PFKFB3, PYGO1, SFT2D3, KLHL33, KLHDC2, RB1, KIF3B, CD33, MAP3K3,
ZNF681, AASS, GOLGA1, MORC4, REEP6, AP2B1, DRC9, SYNE1, IFT88, SPIB, SPACA5, SLC27A5, RASGRP2, SUCO, ABCA1, KHK, GPT2, ANAPC15, CDK6, ZNF43, HGS, PPP2CA, ABHD5, EXOC2, SCNN1A,
LRRK1, DPY30, USP53, WNT8A, PHGR1, FRAT1, MFSD6L, CASZ1, BBS1, UBE2Q2P16, OSBPL10, CHAF1A, SH3RF3, TBC1D17, EP400, CFAP91, ZNF202, CT62, USP54, MAN2B2, NFKBID, SKIC3, CBX2, PHIP, COPS8,
FZD6, GTSF1, SNCG, CENPS-CORT, TBC1D8B, GIMAP6, PRKAA1, NDUFA11, CDKN2AIP, C1orf50, PRR19, PTPRD, DYNLT3, TMEM260, CD99, CD44, IGF2, SLC38A12, SDHAF1, TBX5, TSNAXIP1, EMSY, PDP2, ADAT1, RP1L1,
AKIRIN1, GABRB3, EPRS1, TMEM229B, CTDNEP1, FAM120C, RAP2B, URB2, ZNF222, PPP1R3C, RPS5, HSCB, KIF26B, H2AC20, FHL1, XKR8, LSP1, HSD17B1, ACSL4, UROD, DCLRE1B, TUT1, LHX2, SLC4A1, ACTRT3,
RDH16, CPNE2, FOXP2, SARS2, VPS26B, FREM2, NANOGP8, BRCA1, THTPA, TEX9, SFTPA2, FBXO47, SCIN, ABTB1, CUL7, FAH, PRMT5, LIPC, C11orf68, ZNF154, ZBTB48, ZNF184, BAIAP2L1, IRF2BP1, THSD4,
NEDD8, NEURL1, CRELD2, NADK2, CDR2, UNC45A, MGAT5B, ARAP2, PLA2G4B, GATA6, ARHGAP15, ZNF33B, ADGRE5, TIPARP, PSTK, NELFA, CNTRL, BABAM1, ZNF189, CHN1, ZNF358, AP4B1, LMBR1L, PAXBP1, TFCP2,
NT5C1A, SLC25A10, CD83, MPV17L2, SPDYC, TMEM160, KCNJ4, ABCC9, SPG7, RBM15B, TRIM28, GRAMD2A, UBR4, DIRAS1, DHRSX, POLR3K, MICU3, WDR27, HELLS, LCMT2, ILRUN, HINFP, TAFA4, ZBBX, C6orf58,
INTS9, RAB2B, KDR, TM2D3, MC1R, ASH2L, SLC22A5, ATG14, DNAJB9, ERGIC3, PLCB4, AP3S1, THEM4, S100A11, CDHR2, ZNF281, SRRM5, TDRD10, FAM219B, KCNA3, RNF213, JAKMIP1, DHRS12, DGKK, FBXO30,
TCERG1, SCAMP5, PFDN6, TMEM9, RRP7A, SLC14A2, C5orf63, BTBD6, ATP2B1, COL19A1, ZFP2, NPR3, SLC25A46, DVL2, SLC37A2, MAP4K4, MACROH2A1, PPID, YIF1A, RHBDF1, CFAP65, ATXN7L2, COL22A1, DYNC2LI1, MCCC2,
UCHL5, SLC35E2A, ADAMTS20, CTDSP2, NOP53, GBP1, TMC8, GALNT9, SMTNL2, ABTB3, SLIT1, NRK, TMEM91, CFAP161, HDAC2, UQCC2, DNAI1, PYROXD2, FOXD1, JRKL, SOCS4, INTS8, NLRP1, NEK6, SDCBP2,
EMX1, SMIM10L2A, ZFP69, ASB4, PIGF, GLYR1, B4GALT4, IRAK1, ATG4C, B4GALT3, APELA, RAB25, SIPA1, GGN, KLHDC1, PGLYRP2, FERRY3, TRMT1, ZBTB16, SPDL1, FYTTD1, BTBD1, KHDC4, DUSP23, PROB1,
SEPTIN4, VPS35, TTC33, TRBJ2-5, CCL22, KIFC2, RET, SAMD15, TBX20, ASIC3, NPTX2, DYM, PABIR3, ULBP2, UBE2L3, HERC1, RPLP0, NDUFA13, CDK5RAP1, DNAAF9, UNC50, KCNJ12, WIPF1, CKLF, CCL3L1,
TUBGCP6, ACSM1, ANKRD49, RNF208, POLDIP2, NLE1, PRR4, TUBGCP3, SPECC1, KCTD18, RIPK1, SPAG16, GGT2P, EIF2B5, CDKL4, EIF4A3, GPS2, GRAMD2B, ZNF836, CLINT1, CBX6, CFAP119, NLRP3, COX16, BCL2L11,
MDFIC, MYBPC1, ARHGEF2, CYP2E1, CCDC102B, NOL6, HBE1, UBE2H, ANAPC7, EIF2B4, CALHM5, RABL2B, B3GAT3, CLDN19, BBS7, DUSP5, SMOX, KIAA1614, FBXO5, TIPIN, FAM20A, HPF1, SRP19, ATMIN, LYPLAL1,
NCKAP5L, SLC39A6, PRKCH, CEP126, FCER2, GDPD2, ZFP91, FAM133A, MGAT3, NMRK1, SYN1, LRRFIP1, TTC6, CLPTM1L, RAB7B, GOLM2, ATG4A, ZNF697, TMEM139, LSS, TKT, KIF21B, RFX3, AVPR1B, HMGXB3,
ZNF703, U2SURP, CENPVL3, ZNF677, L2HGDH, RBBP6, CCDC18, MAST3, MYO6, SNRNP200, SEMA6B, GLB1L3, ELF3, C2orf78, PRPF6, PELI3, KLHL4, TGM2, PEX12, GADD45GIP1, THAP6, SCRT1, ASF1B, EFNA5, RPL30,
GPX4, PDIA5, TRGV8, SNPH, AAGAB, PHF11, FKBP1B, TMPRSS6, NCAPH, HAUS2, ZFPM2, MYNN, RIC8B, PYCARD, GRIPAP1, TWSG1, KDELR1, HNRNPA0, STRADB, SCFD2, PINK1, TP53, GGT7, CARS1, ZNF607,
TCAP, ZNF76, ARMH4, KDM4B, APLP2, KMT2A, DCXR, LY75, UBP1, TDRP, L3MBTL1, WFDC1, SH2D2A, DOCK8, ISL2, HAUS7, INSM1, HOXD1, CASP9, L3MBTL3, AGGF1, TRAPPC9, PSIP1, RBAK-RBAKDN, PLAAT3,
TMEM140, CTDSPL2, DHX32, SLC16A10, ZNF66, DSEL, ATF5, TSPO, RAET1G, LCP1, THSD1, RABEP2, TTC7A, TRPC6, MKLN1, CTNNBIP1, TNFRSF6B, NSUN6, ITSN2, OR6N2, HLA-DRB1, DOCK6, PHLDB2, MRPL4, EIF2AK2,
TOB1, ZNF367, ZSCAN5A, MGAT4A, CIRSR, ATF2, CD163L1, PLEKHH1, MCMDC2, WDR4, ATP5F1E, TMEM221, MANEA, CNGA4, TRMT61A, SRRM2, PDE7B, PM20D1, SLC60A1, PGM2, B4GALNT3, DZIP1, GPD1L, DKKL1, SCARF1,
HTD2, KATNBL1, S100A14, TMEM45A, SPRR2D, MSANTD3, TNFSF13B, H2BC11, CCDC112, PLA2G7, ZSWIM9, ADRA1D, PIAS2, DNAJB1, PCNA, ANKRD36B, TCIM, TRIM52, NOC4L, COMMD3, TLCD5, AMER1, LYPD5, ADAMTS9, GALR2,
ZPR1, SLC35D2, RBM17, PRL, SSX1, JUNB, GFRA3, CLPSL2, LGMN, APOBEC3C, TRA2B, TRAF4, FBRS, FOCAD, DHTKD1, DHRS1, TAF9B, TMCO1, GPHRB, ADCY8, GOLGA2, MYPN, RPF2, ZFAT, NFKB2,
SLC38A7, UBAC2, CHD1L, CLDN5, ROBO4, NUDT16, IDE, TRIM68, TEAD2, LETM2, CSNK1G1, BEX2, ICAM1, ALG1, ARL4A, POLR2M, MTARC1, UNC93A, TNRC6A, FOXL2, FGFR3, OTUD5, HUWE1, FTO, TMED10,
TRIR, KCTD2, PTGES3L, MRTO4, RPP38, MRPL2, RNASEL, POLD3, BAP18, ASDURF, SLC16A13, C8orf76, FBXO16, ADAP2, ACAD8, MAP3K12, FCHO2, MMP19, CCT8, ZNRF1, CEP131, VWA2, TMEM272, TRAPPC8, CPA1,
ATP5PF, SLC25A25, XYLT1, NAT9, XIAP, DUSP6, POU3F1, SWT1, CDC42SE1, MAPK6, USP8, SIRPD, SHOC1, ARL8A, TIMM23, NKPD1, CAPG, MED22, HPS1, HTR7, LDB1, RIC1, ASTN1, HESX1, ATP6AP1L,
PODNL1, RNF152, F13A1, SARM1, NMBR, PDCD10, BLOC1S5, TARBP2, KIFAP3, MRRF, LIG1, FGFR1, RALGPS2, PXK, RAC1, CMPK2, KNSTRN, COA7, ARV1, WDR18, CEMP1, RAMAC, PCP4, MOCS3, SQSTM1,
ZNF141, CXXC4, RNASE4, FBXO42, CR2, DENND5A, SENP1, BST2, ABCA2, RNASE11, POP5, ZNF761, CEP63, ANKRD34A, IGLV3-19, RPL36A, PITX2, CHAMP1, TMEM120B, NANS, TNFRSF12A, PPP1R2, NUP58, QDPR, HMGN3,
DDX17, ACACB, CFAP96, IRX3, ZMIZ1, TMEM219, ASTN2, TLE5, NUCB2, NCAPD3, POMP, CRIP1, COA8, DEFB123, IGFLR1, CDK13, DELE1, NDRG2, GPRIN1, C14orf119, ZIC4, CCDC28A-AS1, MIA, ALX4, HTRA3,
ARHGEF11, ILF3, ZMIZ2, ZNF19, MCM10, COPE, SAMM50, ATP23, CDKN2A, ZNF214, MTFR1, SDC1, SLC25A48, ARPC1A, DCAF1, TPRN, GJD3, POLM, MOV10L1, TXLNB, VTI1A, SF1, NDUFA12, TMEM178B, VEGFA,
LASP1, STX16-NPEPL1, HAS3, ARHGEF6, DLST, PTCD2, ABHD17B, ARIH2, FGF20, ING4, MTURN, FOXO3, TSPAN14, SLC5A6, ZNF641, NDUFS6, ITGB5, CORIN, BMP8B, YPEL5, CRB3, CHPF, GATA1, STX5, HOXA11,
SMC2, MVP, INPP5B, SLC26A2, AJAP1, PPARGC1B, RBSN, AMHR2, RUFY2, PAF1, PLEKHG2, PDZK1IP1, TENT5B, SNCAIP, TTC5, LOC102723971, POLR1C, NCOA1, OR4D11, CCNA2, ARMH1, HOXC4, LAMA4, MUC17, GTF2A1L,
TUBE1, DBNL, SCN4A, POU2F1, FECH, HBD, AMD1, NMI, RNF214, UTP4, BBC3, LY6K, CORO1A, SLCO1A2, MYL2, TMEM41A, CA8, CLDN15, RBX1, AFG3L2, SLC25A1, SCAND3, VPS29, CCNO, TRIM32,
NHP2, ATP1A3, CR1, MICOS10-NBL1, MAP3K1, WNT7B, PTGES3, FKBP11, INSM2, TTPAL, EVA1B, NDUFA8, MGAT1, RIN2, BTF3L4, LRP12, SGO2, AGO2, ANKAR, HYKK, PEX19, CNIH2, CREBRF, ADAMTSL1, MTERF3,
ACSBG1, ANAPC11, SSUH2, POFUT4, PALLD, RBPMS, ZNF182, AP1S3, TXNL4A, EPPIN, BAIAP2, NASP, FBXW2, PRKAB1, CHRNB4, UFC1, PLEKHG1, LGALS12, CCDC154, CAP1, ZNF529, ZNF579, ADIPOR2, MEIG1, ZNF627,
AMFR, ETV3, TMEM74, COASY, CHRNE, UBA2, APOL3, DNAJB6, SORT1, EFHD2, DHX29, PSME1, PTGDR, SEMA4G, ELOA, C18orf54, HSPA2, SP1, RIBC1, AURKA, ROM1, HS3ST3A1, INPP5J, TRMT44, CYTH4,
SYCP2L, MOAP1, PAEP, APEX2, EDF1, DHX8, ZNF132, HDHD3, SLFN11, EYS, ASB2, TENT4B, GNA11, POMGNT1, TBC1D23, PSME4, LTA, RASGEF1B, TRIM44, BRD1, LUC7L3, TINAG, PTPRA, MAPK1, UPP1,
BMP2, PUS7, SLPI, REC114, ABHD10, PHOSPHO2, RAB34, DDX6, ENDOG, PSPN, AK6, SGMS1, SLC13A3, ZC3H15, SAP30, ZHX3, MTRES1, GABBR2, SNU13, SCARA5, ATF7, IRAK1BP1, PLAGL1, SLC1A3, ZNF440,
SYS1-DBNDD2, RNF19B, MARVELD2, ODAM, GALNT3, GALC, SLC2A4, LRCH3, OBI1, ZNF558, KISS1R, AGK, RAPGEF6, DMAC2L, TIMM10, PRKDC, HLA-DMB, CCNC, XKR6, RAD23B, DENND4A, GTF2E1, MYEOV, CYB5R2, PRH1,
MEIS2, DCAF5, USP51, SLC25A14, PERP, DDX54, KCNB2, NDUFB3, C5orf24, ZNF625-ZNF20, ATF6, LRR1, AFG2A, ZNF264, SCML2, IFIT2, KRT18, CHMP6, FBXL18, C19orf38, FAM135A, AKR1E2, CARMIL1, PSKH1, WDPCP,
FOXO4, SUB1, WBP1, BMP1, TINCR, ACER3, IFNGR2, ZNF516, IQCH, TRPC3, PCDH18, ABT1, PBX4, PTPN23, PLAAT4, SRRT, PRSS36, NEDD4L, LMTK3, HSPA13, EEF1AKMT1, MYO19, TM2D1, EXOC8, IRAK4,
A1BG, GSTA4, TIMP1, PLEKHG4B, HOXA3, PSORS1C1, MAP2K7, LMAN1, MIEN1, ZNF354B, NTPCR, DPM3, AQP3, PSMD14, TRPA1, RRM1, ANKRD13D, MOGAT1, USP28, PIGS, RNF144B, RETREG2, TTF1, MPHOSPH9, TXNRD3,
PIERCE1, FAM20C, JAKMIP2, SLC25A21, AKR7A2, NR0B2, BBLN, ZFPL1, ETNK1, TNNI3, UBN1, RETSAT, RAD1, KDM8, CRELD1, MON1A, TNKS, SLC35A2, FRYL, TASL, KDM6A, ACTBL2, ZNF18, SNX33, ALS2CL,
INO80E, SMIM35, SEC23B, HGSNAT, NAP1L2, ITGA1, FRMD8, NEDD9, PCGF5, RASSF7, ACSS2, ITPA, SRP68, RAD21, TBCD, SUSD6, WNT5B, MRPL39, LRRC63, TCF3, FAM3B, IRF2BPL, GSTM3, THAP10, TAX1BP1,
MROH8, LRP2, CCDC183, CCDC66, CCDC83, SETD2, POLE2, ANGPTL2, ZSCAN23, DPYSL4, ZNF511, EPSTI1, RBM33, TOX, CPVL, SMC4, SEMA3G, MICALL2, KLRC2, ZNF142, CAB39L, WBP1L, BEST4, CHST14, PSMD5,
CSMD1, METTL6, SOX5, MORN4, SLC8A2, HEXIM1, KCND2, TSTD2, ZNF787, FHAD1, CPAMD8, MYOM3, GLTP, NFIC, EEA1, MELTF, SCRN3, HARS1, AMPH, NUDT6, SDSL, NFS1, DDX39A, HSPB2, COQ10A,
HEG1, GJB3, ACTA2, TMEM125, CDC37, ADIRF, UBQLN2, ZIC5, MYO16, TMEM212, TMEM230, TAFA5, NAA10, TENM2, SMIM18, COPZ2, AVEN, LYSMD4, OGG1, ATG2A, TMEM25, TRMT6, USP3, SLC25A28, SLC38A3,
P3H4, EPGN, SH3GLB1, CPNE6, NUDT16L1, RFC4, CHM, PEDS1, SACK1B, ROBO1, CALCOCO2, MEF2A, MYO15A, ZBTB7C, TOE1, ACD, WARS2, GRK5, NNT, NAE1, DAPK3, RASSF8, DESI1, DKC1, FAM182B,
FKSG49, FRK, SERTAD4, MRPS25, PSD, C20orf144, ONECUT2, RORC, WT1, AFF2, SP140, TOP3A, LDLRAD3, ATIC, GATAD2A, RECK, GAS2L1, TMTC3, PLCL2, FXR1, MYCL, SLC6A9, CDKN1A, KCNG3, WDR49,
DSCAM, APOM, APBA3, GDF9, BMP6, RYR3, ZNF470, LRRC3B, LY6E, TRMT5, CHST9, STK36, FAM221A, TRBV13, RGS11, CTNNAL1, ABRAXAS2, MS4A3, BRSK1, C12orf76, SNTA1, CUTA, FYN, ODAD1, MAG,
JADE1, ZBTB18, TBL1X, GOLT1A, ZNF655, DBNDD2, ZGLP1, VSIG8, POLR3G, SCCPDH, NME1, JOSD1, TCIRG1, NR1H4, RPL22, TMEM130, ALG10, TIAL1, BLCAP, ECM1, LDHC, MTIF2, RALB, VPS37A, IRF8,
NPAT, SCD, DUSP14, IGFBP1, VSIG10, PIM2, ACVR1B, B3GNT5, SLC6A11, TAF6, HDIP1, CDIN1, MSX1, CABYR, APLP1, TCP11L1, VPS54, TAOK2, YY1, NUDT15, TPMT, UMAD1, RPL23, PAMR1, RNF212,
ARNT, MAP4K5, PRSS21, LSM5, RPS27A, OR52R1, UNKL, TMEM63A, MXD4, RARRES2, MB21D2, DSCR8, HCN1, GPR156, ARID1A, DMXL1, ASCC3, ATP1A2, AP1AR, RASA1, NFKBIE, ZNF566, VAV2, NUMBL, KRTAP3-1,
ZFX, CD34, THAP8, OXR1, RBM11, SCAMP4, RBKS, MED26, ST6GALNAC2, POLR2D, ARL11, MAFB, LACTB, SP4, PAK2, RPS13, RNF166, TRAJ42, SSB, TSR1, SETD7, OR51I1, TMEM108, ZFP91-CNTF, TPCN2,
FSTL3, CNTLN, OLFML2B, CDH5, PINLYP, NDEL1, ATP6V1C2, EPHX1, IL21R, DNAJA2, ZNF519, TOM1L2, TRIM56, SCGB2B2, BORA, PCDH1, SLC38A10, IFT46, LEKR1, LSM14B, PROM1, ACKR1, PARVB, SLC12A7, PPP1CA,
SMARCD1, MB, MEGF8, MAGEE1, LRPPRC, SLC2A3, LCLAT1, IZUMO1, SLC38A8, USE1, TNFAIP1, GIGYF2, SCO1, IPO11, ZNF554, NUP155, PECR, GUCY1A2, EIF2B2, TBX18, CELSR2, ZNF583, MYL9, SCAP, SACS,
SNX29, ITM2B, YJU2B, EPHA6, ZNG1E, DERA, NEU2, MED10, HSD17B8, RUSC1, ETV7, CSNK1D, TOR1AIP2, CASP8, SACK1E, QRFPR, PIEZO2, UBD, PRICKLE2, VRK2, PERCC1, TUBD1, CDCA8, NRBP1, ALDH7A1,
MMRN2, SPICE1, CDC23, RHBDD1, EVC, NR2E1, FABP1, FCGR1A, PIP4K2B, SPTLC2, IMMP1L, NVL, MED9, MISP, BPNT2, KCNAB2, ZNF439, CHKB-CPT1B, FAM76A, HAL, ANKRD33, FAM187B, NIPAL2, CRYBA4, SNX27

Transcription factor: TBP (TATA-box binding protein)
